Transcription factor: SKO1 (Sko1p)
Organism: Saccharomyces cerevisiae
Source: TFLink, small- and large-scale evidence

Targets (864):
AAP1, ABD1, ABF2, ADD66, ADE1, ADE2, ADH2, ADH4, ADH6, ADK1, ADP1, AEP2, AFR1, AGA1, AGA2, AGE1, AGP1, AGX1, AHP1, AIM24, AIM26, AIM3, AIP1, ALD3, ALD4,
ALD5, ALD6, ALF1, ALG11, ALT1, ALY2, AMD2, AME1, ANP1, APC4, APD1, APM3, APS2, APT2, AQR1, AQY1, ARB1, ARC35, ARE2, ARG1, ARG3, ARG4, ARG5, ARG8, ARG80,
ARI1, ARO2, ARO9, ARP2, ASF1, ATF2, ATG12, ATG19, ATG33, ATG34, ATG41, ATP1, ATP11, ATP14, ATP16, ATP8, AVT1, BAR1, BAT1, BAT2, BBP1, BCH2, BDF1, BDH1, BDH2,
BER1, BET2, BMH2, BNA1, BNI5, BOP3, BRP1, BRR1, BRX1, BSC1, BUB2, BUB3, BUD17, BUD21, BUD31, BUD8, CAJ1, CAP1, CAR2, CBF1, CBP3, CCT6, CCW12, CDC21, CDC28,
CDC42, CDC5, CEG1, CIN1, CIN5, CIS3, CIT1, CIT3, CKS1, CLA4, CLB1, CLN1, CLN3, CMR3, COG4, COG5, COQ11, COQ6, COR1, COS1, COS12, COS2, COS3, COS4, COS5,
COS6, COS7, COS8, COT1, COX16, COX19, CPA1, CPR1, CPR4, CPR8, CRP1, CSH1, CSI2, CTA1, CTK3, CTS1, CTT1, CUE3, CUP9, CWP1, CWP2, CYC2, CYC3, CYC7, CYC8,
CYT2, DAK1, DAL3, DAL5, DAM1, DAN1, DBP6, DBP8, DBR1, DCS1, DCS2, DDR2, DDR48, DGA1, DIA3, DIG1, DIM1, DIP5, DMA2, DOT5, DPB2, DPB4, DRS1, DSE3, DSF1,
DSN1, DUR3, DUS3, DXO1, EAF3, EAP1, ECL1, ECM1, ECM13, ECM15, ECM19, ECM2, ECM22, ECM4, EFB1, ELO1, ELP3, EMC5, EMP47, ENA1, ENB1, ENO1, ENP1, ENV9, ERG11,
ERG20, ERG25, ERG26, ERG5, ERG6, ERR1, ERR2, ERR3, EST3, ETR1, EXG1, EXO1, FAA1, FAS1, FCF1, FET3, FET4, FIG1, FIG2, FIT1, FIT3, FKS1, FLC1, FLC2, FLO10,
FLO11, FLO5, FLO9, FLR1, FMP40, FMP45, FMP48, FOB1, FRE3, FRE4, FRE8, FRS2, FRT1, FSH1, FUS1, FYV12, FYV6, GAC1, GAL2, GAP1, GAS2, GAT1, GAT2, GCR2, GCV1,
GCV2, GCV3, GEP3, GGC1, GIC2, GID8, GIM5, GIP2, GIP3, GIS2, GLK1, GLN1, GLO1, GLO2, GLR1, GLY1, GND2, GNP1, GOR1, GPA2, GPD1, GPD2, GPM2, GPP1, GPP2,
GPT2, GPX2, GRE1, GRE2, GRE3, GRX7, GSH1, GTF1, GTR1, GTT3, GUP2, GVP36, GYP6, GYP8, GZF3, HAA1, HAL1, HAP4, HAS1, HAT2, HBN1, HCR1, HEK2, HIF1, HIR2,
HIS2, HIS4, HIS5, HMS1, HMS2, HMT1, HOG1, HOM2, HOR7, HPF1, HSH49, HSP104, HSP12, HSP26, HSP30, HSP31, HSP32, HSP33, HSP42, HST2, HTA2, HTB2, HXK1, HXT1, HXT11,
HXT12, HXT13, HXT14, HXT15, HXT16, HXT17, HXT2, HXT3, HXT4, HXT5, HXT6, HXT7, HXT9, HYP2, ICS2, ICT1, ICY1, IDH1, IDI1, IES6, IGD1, IMA1, IMA2, IMA3, IMA4,
IME1, IME2, IML3, IOC2, IPT1, IRC15, ISR1, ISU1, ISU2, IXR1, IZH4, KAP123, KAR4, KCC4, KDX1, KIN1, KIN3, KIN4, KNH1, KTR3, KTR6, LAC1, LCB5, LEU1, LEU2,
LOC1, LOS1, LSM3, LSM7, LSP1, LYS1, LYS20, MAE1, MAK11, MAK21, MAK32, MAK5, MAM3, MAS1, MCH1, MCH4, MCR1, MDJ1, MDY2, MED2, MET1, MET10, MET14, MET3, MEX67,
MFA1, MFM1, MGA1, MGM101, MIC26, MIC27, MIG3, MIT1, MIX17, MKS1, MLC1, MMS22, MNN9, MNT2, MOT1, MOT3, MPC3, MRD1, MRP1, MRP4, MRP51, MRP8, MRPL10, MRPL35, MRPL8,
MRPL9, MRS1, MRS6, MRX12, MSA1, MSC1, MSC6, MSH4, MSN2, MSN4, MSS11, MTC7, NAT1, NCE102, NCE103, NCL1, NCP1, NDE1, NET1, NIT3, NMA1, NMA2, NMT1, NNF1, NOG2,
NOP2, NOP7, NOP8, NQM1, NRG1, NRG2, NRM1, NSA1, NSR1, NTH1, NUG1, NUP2, NUP60, NUP85, NUS1, OAC1, OCA1, OCA4, OCA5, OCH1, OLA1, OLE1, OM14, OMS1, OPY1,
ORC6, OSH7, OXP1, OYE2, PAD1, PAI3, PAL1, PAP2, PAU1, PAU11, PAU13, PAU15, PAU16, PAU20, PAU3, PAU4, PAU9, PBI2, PCL1, PCL2, PDR11, PDR15, PEA2, PEX1, PEX13,
PFK1, PFK2, PFK27, PGC1, PGK1, PGM1, PGU1, PHD1, PHM7, PHM8, PHO11, PHO23, PHO3, PIC2, PIL1, PIR1, PIR3, PLB1, PMA1, PMP1, PMP2, PMS1, PNC1, PNS1, POF1,
POG1, POL31, POM33, POP2, POR2, POS5, PPA2, PRE2, PRE5, PRE6, PRE9, PRM10, PRM4, PRM5, PRM7, PRM8, PRP46, PRR2, PRS2, PRX1, PRY2, PSH1, PTK2, PTP3, PTR2,
PTR3, PUP2, PUT4, PWP1, PXA1, PXR1, PYC1, QCR6, QCR9, QDR2, QDR3, RAD16, RAD23, RAD26, RAS2, RCF1, RCF2, RCK1, REC8, REH1, RFA2, RFC5, RGD2, RGI2, RGS2,
RHB1, RHO3, RHO5, RIB4, RIB5, RIM8, RKR1, RLP24, RMI1, RMR1, RMT2, RNH202, RNH203, RNR4, ROK1, ROX1, RPA14, RPA190, RPA34, RPC25, RPC34, RPC82, RPD3, RPF1, RPF2,
RPG1, RPI1, RPL11A, RPL12A, RPL13B, RPL15B, RPL24B, RPL26B, RPL27A, RPL3, RPL31B, RPL34B, RPL35B, RPL37B, RPN10, RPS17A, RPS20, RPS21A, RPS21B, RPS25A, RPS25B, RPS29A, RPS3, RPS30B, RPS4A,
RPS9A, RPT1, RPT2, RRG7, RRP12, RRP40, RRP6, RRP7, RRT15, RSA4, RSC9, RSM10, RSM19, RSM7, RSN1, RTC3, RTS3, SAC1, SAF1, SAM37, SAT4, SAW1, SBH1, SBH2, SBP1,
SCJ1, SCL1, SCP1, SCT1, SDH7, SEC12, SEC17, SEC24, SEC39, SEC59, SED1, SED5, SEN54, SER1, SET4, SFA1, SFB2, SFG1, SFH1, SFH5, SFK1, SGA1, SGS1, SGT1, SHP1,
SIC1, SIL1, SIM1, SIP18, SIP4, SIT1, SKI2, SKO1, SKS1, SLI15, SLM1, SLM2, SMB1, SMT3, SNA2, SND1, SND2, SNF11, SNF8, SNO4, SNQ2, SOK2, SOL1, SOL4, SOR1,
SOR2, SPC3, SPI1, SPL2, SPO20, SPO73, SPS100, SPT21, SRL1, SRO7, SRP40, SRV2, SSA1, SSE2, SSN3, SSP2, SST2, SSU1, STD1, STE2, STE23, STE24, STE7, STI1, STL1,
STO1, STP4, STR3, SUB1, SUC2, SUT1, SUT2, SVF1, SVS1, SWI1, SYO1, TAF6, TAF9, TAX4, TCB2, TCO89, TDA1, TDA3, TDA4, TDA6, TDH1, TDH2, TEC1, TEF1, TFA1,
TFB2, TFC3, TFS1, THG1, THI21, THI4, THO1, TIF1, TIF34, TIM17, TIM21, TIM44, TIP1, TIP20, TIR3, TKL2, TMA10, TMA17, TOD6, TOM7, TOS2, TOS3, TOS4, TOS8, TPN1,
TPO2, TPO3, TPO4, TPS1, TPS2, TRM8, TRX1, TRX2, TSA2, TSC10, TSL1, TSR1, TTI2, TUB3, TY1A-DR5, TY1A-GR1, TY1A-ML1, TY1B-DR5, TY1B-ER2, TY1B-GR1, TY1B-LR1, TY1B-ML1, TY3A-G, TY3B-I, TY5B,
TYE7, TYR1, UBC6, UBP15, UFE1, UGA1, UGA3, UGP1, UGX2, ULA1, UME6, UPS1, URA10, URA7, URB2, USE1, USV1, UTH1, UTP10, UTP20, UTR2, VCX1, VHR1, VHR2, VHS3,
VHT1, VMA8, VOA1, VPS1, VPS36, VTA1, WHI2, WSC3, WSC4, WTM1, WTM2, XBP1, XDJ1, YAF9, YAP1, YAP1802, YAP5, YAP6, YBT1, YCK1, YCT1, YEF3, YFH1, YHK8, YHP1,
YMC2, YML6, YOX1, YPD1, YPK2, YPR1, YPS3, YPS5, YPT10, YRA2, YRF1-5, YRO2, ZRG8, ZWF1
